Organism: Drosophila melanogaster
Source: FlyEnrichr library GO Biological Process GeneRIF
Set type: genes linked to the term through PubMed papers that mention both

Genes (13):
bnl Cow dally dlp dpp Dsor1 Hs3st-A Hs3st-B htl RasGAP1 SPARC Sulf1 wg

Gene set: heparan sulfate proteoglycan metabolic process (GO:0030201)
